Carcinoma, Spindle-Cell
Homo sapiens, DisGeNET, all sources

UMLS: C0205697
Class: Neoplastic Process

Score 0.3 or more (163):
TP53, KRAS, EGFR, MET, TP63, ACTB, BRCA1, DES, HRAS, KRT5, TGFB1, ACTG1, ACTN4, ADCY5, ALCAM, ANXA1, ANXA4, AQP1, RHOA, ATP7B, CCND1, BCL2, BCL2L1, CAPZB, KYAT1,
CCNH, SCARB1, CDC42, CDH1, CDK4, CDS1, CNN3, COL5A1, CSF2, CSF3, CSN2, CSN3, SLC25A10, DBI, DNMT1, DNMT3B, DUSP6, TYMP, S1PR1, EEF1A1, EIF5A, ENO1, EPHX1, ESR1, ESR2,
FABP4, ACSL1, EFEMP1, FHIT, FN1, GATA3, GATM, GGT1, GNAI2, GSS, GSTP1, GSTT1, HBA1, HIF1A, HNRNPA1, ID3, ID4, IL6ST, INSIG1, STMN1, LGALS7, LPL, EPCAM, MDH2, KITLG,
MGP, MIF, MT-CO1, MYC, NDN, OXT, PEBP1, FURIN, PDGFA, PGAM1, PGR, ABCB1, PHB1, PIK3R1, PKM, PLAUR, PPARA, PRLR, PSMA4, PSME1, PTBP1, PTEN, PTGS1, PTGS2, PTN,
RAN, RASA1, RASGRF2, RB1, RBP1, RBP4, RCN1, RPL3, RPL6, RPS14, S100A6, SCD, SELENOP, SRSF2, SGK1, SLC12A2, SNCG, SNRPD3, SOD2, SOX9, STAT3, STAT5A, PRDX2, TF, TGFBR2,
THRSP, TKT, TLE4, TLR4, TPM3, TRPS1, TSHR, UBE2I, UCP2, VHL, EZR, XDH, YWHAZ, CASK, VAMP8, URI1, LIN7A, TSC22D1, MPZL1, TP53I3, GDA, MRC2, BASP1, MERTK, SPINT2,
PLK2, CORO1A, PADI4, LY96, NSMF, G0S2, ANGPTL4, LSR, ACKR3, KRT71, TMEM37, TUBB2B, GLYCAM1

Score 0.1 to 0.3 (2):
H3-3B ATP5IF1

Score below 0.1, mostly text-mined (53):
- VIM (vimentin)
- CD274 (CD274 molecule)
- ALK (ALK receptor tyrosine kinase)
- CDKN2A (cyclin dependent kinase inhibitor 2A)
- IL9 (interleukin 9)
- KIT (KIT proto-oncogene, receptor tyrosine kinase)
- KRT7 (keratin 7)
- RPSA (ribosomal protein SA)
- NTRK1 (neurotrophic receptor tyrosine kinase 1)
- MAPK1 (mitogen-activated protein kinase 1)
- PSMD7 (proteasome 26S subunit, non-ATPase 7)
- RPE65 (retinoid isomerohydrolase RPE65)
- NKX2-1 (NK2 homeobox 1)
- UVRAG (UV radiation resistance associated)
- ARHGEF2 (Rho/Rac guanine nucleotide exchange factor 2)
- ZEB2 (zinc finger E-box binding homeobox 2)
- RABEPK (Rab9 effector protein with kelch motifs)
- LANCL1 (LanC like glutathione S-transferase 1)
- YAP1 (Yes1 associated transcriptional regulator)
- EBNA1BP2 (EBNA1 binding protein 2)
- CKAP4 (cytoskeleton associated protein 4)
- ARMH1 (armadillo like helical domain containing 1)
- H3P28 (H3 histone pseudogene 28)
- H3P10 (H3 histone pseudogene 10)
- BRCA2 (BRCA2 DNA repair associated)
- CD47 (CD47 molecule)
- CTNNB1 (catenin beta 1)
- CYLD (CYLD lysine 63 deubiquitinase)
- ENG (endoglin)
- HGF (hepatocyte growth factor)
- HTC2 (hypertrichosis 2 (generalized, congenital))
- IGF1 (insulin like growth factor 1)
- KDR (kinase insert domain receptor)
- LOXL2 (lysyl oxidase like 2)
- MMP2 (matrix metallopeptidase 2)
- MMP9 (matrix metallopeptidase 9)
- PDGFRA (platelet derived growth factor receptor alpha)
- SNAI1 (snail family transcriptional repressor 1)
- TAFAZZIN (tafazzin, phospholipid-lysophospholipid transacylase)
- ZEB1 (zinc finger E-box binding homeobox 1)
- TERT (telomerase reverse transcriptase)
- BAP1 (BRCA1 associated deubiquitinase 1)
- GEMIN2 (gem nuclear organelle associated protein 2)
- SCAF11 (SR-related CTD associated factor 11)
- NHERF2 (NHERF family PDZ scaffold protein 2)
- NAPSA (napsin A aspartic peptidase)
- IMP3 (IMP U3 small nucleolar ribonucleoprotein 3)
- NANOG (Nanog homeobox)
- AZIN2 (antizyme inhibitor 2)
- NUTM1 (NUT midline carcinoma family member 1)
- GADL1 (GAD like acidic amino acid decarboxylase 1)
- MIR205 (microRNA 205)
- LOC110806263
